# spindle pole body

Organism: Schizosaccharomyces pombe
Source: Gene Ontology annotations
Aspect: cellular component
Evidence codes: EXP inferred from experiment; IBA biological aspect of ancestor; IDA direct assay; IEA electronic annotation

The microtubule organizing center in fungi; functionally homologous to the animal cell centrosome.

Genes annotated directly (9):
- rng2 (IQ motif containing GTPase activating protein): located in, IDA PMID:9635188; IEA
- ssm4 (dynactin microtubule-binding subunit, p150-Glued Ssm4): is active in, IBA
- dma1 (mitotic spindle checkpoint ubiquitin ligase Dma1): is active in, EXP PMID:34674264 | located in, IEA
- hhp2 (serine/threonine protein kinase (CK1 family) Hhp2): is active in, IDA PMID:24055157
- mob1 (Sid2-Mob1 kinase complex regulatory subunit Mob1): located in, IDA PMID:15060149; IEA
- hhp1 (serine/threonine protein kinase (CK1 family) Hhp1): is active in, IDA PMID:24055157
- sid2 (serine/threonine protein kinase (NDR family) Sid2): is active in, IBA | located in, IDA PMID:15060149; IEA
- dhc1 (dynein heavy chain, minus-end directed microtubule motor Dhc1): is active in, IDA (existence overlaps karyogamy involved in conjugation with cellular fusion) PMID:25869666 | located in, IEA
- mug27 (protein kinase Mug27/Slk1): is active in, IBA

Genes annotated directly: located in, IEA (71):
alp16 alp4 alp6 apm3 bqt1 bqt2 byr4 cam1 cdc11 cdc13 cdc14 cdc16 chp1 cig2 clr4 cut12 cut7 cyp3 ers1 fin1 fta6 fta7 gef2 gfh1 git1
hus1 klp9 kms1 kms2 ltc2 mad1 mat1-Mc mcp6 meu14 mis20 mod21 mto1 mto2 mub1 mug30 mug62 mzt1 ntr1 nuf2 nup85 par1 pcp1 pdk1 peg1 pex8
ppc89 ppk15 ppk9 rad16 rik1 rrp12 sad1 shf1 sid1 sid4 smc5 snu23 spc24 spo13 spo15 spo2 SPOM_SPBC1685.04 SPOM_SPBC28E12.02 sqs2 tas3 tcb2

Genes annotated directly: is active in, IBA | located in, IEA (7):
cut11, gtb1, dis1, clp1, plo1, spg1, alp14

Complexes and other annotated entities (1):
- SID2-MOB1 protein kinase complex: located in, IDA PMID:15060149

Further genes annotated to more specific terms (94):
- nak1 (PAK-like kinase Nak1)
- rhp7 (DNA repair protein)
- mad2 (mitotic spindle checkpoint protein Mad2)
- wee1 (protein kinase Wee1)
- pmk1 (MAP kinase Pmk1)
- klp8 (kinesin-like protein Klp8)
- wdr8 (WD repeat-containing protein)
- sog2 (leucine-rich repeat protein Sog2)
- pkl1 (kinesin-14 family minus-end directed microtubule motor Pkl1)
- dlc2 (dynein light chain Dlc2)
- rad4 (BRCT domain protein Rad4)
- sec2 (guanyl-nucleotide exchange factor Sec2)
- crs1 (cyclin Crs1)
- csc4 (protein Csc4)
- cdc31 (centrin)
- slp1 (ubiquitin ligase Slp1)
- spk1 (MAP kinase Spk1)
- arz1 (armadillo repeat-containing zfs1 target protein 1)
- gpa2 (heterotrimeric G protein alpha-2 subunit Gpa2)
- bet4 (Rab geranylgeranyltransferase alpha subunit)
- csc3 (WD repeat-containing protein)
- cut23 (anaphase-promoting complex TPR lobe subcomplex subunit Apc8)
- taz1 (telomere length regulator)
- dbl2 (DNA recombination protein Dbl2)
- paa1 (serine/threonine protein phosphatase PP2A scaffold subunit Paa1)
- dbl5 (ubiquitin-protein ligase E3 Dbl5)
- cka1 (serine/threonine protein kinase Cka1)
- dlc1 (dynein light chain Dlc1)
- rsp1 (random septum position protein, DNAJ domain protein Rsp1)
- mug93 (TPR repeat-containing protein)
- ask1 (DASH complex subunit Ask1)
- cut20 (anaphase-promoting complex platform subcomplex scaffold WD repeat subunit Apc4/Cut20)
- rap1 (telomere-binding protein Rap1)
- spo7 (ArfGEF Spo7)
- sfi1 (protein Sfi1)
- slx8 (SUMO-targeted ubiquitin-protein ligase E3 Slx8)
- apl1 (AP-2 adaptor complex subunit Apl1)
- irs4 (ENTH/VHS domain protein)
- pac2 (cAMP-independent regulatory protein Pac2)
- set9 (histone lysine H4-K20 methyltransferase Set9)
- ckb1 (CK2 family regulatory subunit Ckb1)
- pmo25 (mo25 family protein Pmo25)
- nsk1 (Clp1-interacting, microtubule plus-end binding Nsk1)
- asi1 (protein asi1)
- klp6 (kinesin-8 family plus-end directed microtubule motor Klp6)
- pmt3 (small ubiquitin-like modifier pmt3)
- spc34 (DASH complex subunit Spc34)
- psl1 (pho85 family cyclin)
- alp7 (kinetochore-associated protein Alp7)
- cfh1 (chitin synthase regulatory factor-like Chr3)
- lem2 (LEM domain nuclear inner membrane protein Heh1/Lem2)
- apm4 (AP-2 adaptor complex subunit Apm4)
- cdr2 (serine/threonine protein kinase Cdr2)
- ima1 (inner nuclear membrane protein Ima1)
- apm1 (AP-1 complex subunit mu)
- ypt2 (GTPase Ypt2)
- dli1 (meiotic dynein intermediate light chain Dli1/Dil1)
- mde4 (microtubule-site clamp monopolin complex subunit Mde4)
- cdc7 (serine/threonine protein kinase SIN pathway Cdc7)
- SPOM_SPBC1604.16C (G-patch type RNA-binding protein)
- dbl1 (protein Dbl1)
- orc2 (origin recognition complex subunit Orc2)
- wdr44 (WD repeat-containing protein)
- dic1 (meiotic dynein intermediate chain Dic1)
- ssp2 (AMP-activated serine/threonine-protein kinase catalytic subunit Ssp2)
- SPOM_SPAC11D3.16C (uncharacterized protein)
- bub1 (protein kinase Bub1)
- ppa3 (protein phosphatase type 2A)
- klp5 (kinesin-8 family plus-end directed microtubule motor Klp5)
- dad1 (DASH complex subunit Dad1)
- brr6 (nuclear envelope protein Brr6/Brl1)
- dfp1 (Hsk1-Dfp1 kinase complex regulatory subunit Dfp1)
- dsk1 (SR protein-specific kinase Dsk1)
- swi1 (replication fork protection complex subunit Swi1)
- csi2 (protein Csi2)
- urk1 (uridine kinase/uracil phosphoribosyltransferase)
- msd1 (microtubule-anchoring factor Msd1)
- csi1 (protein Csi1)
- dms1 (protein Dms1)
- csc1 (FHA domain-containing protein)
- cdc2 (cyclin-dependent protein kinase Cdk1/Cdc2)
- alx1 (BRO1 domain-containing protein)
- dam1 (DASH complex subunit Dam1)
- lsb5 (protein lsb5)
- dad2 (DASH complex subunit Dad2)
- mlh1 (MutL family protein Mlh1)
- ypt3 (Rab11 family GTPase Ypt3)
- abp2 (ARS-binding protein Abp2)
- mal3 (microtubule-binding protein Mal3)
- pab1 (serine/threonine protein phosphatase PP2A regulatory subunit B-55 Pab1)
- csc2 (FAR complex subunit Csc2)
- cut1 (separase)
- SPOM_SPAC1687.14C (calcium-binding protein)
- rad24 (14-3-3 protein Rad24)

Identifier: GO:0005816
Synonyms: SPB
Parent terms: is a microtubule organizing center
Child terms with annotated genes: inner plaque of spindle pole body (6); central plaque of spindle pole body (3); outer plaque of spindle pole body (6); half bridge of spindle pole body (7); meiotic spindle pole body (46); mitotic spindle pole body (140); SIN/MEN two-component GAP complex (2)
